# phosphorelay signal transduction system

Organism: Arabidopsis thaliana
Source: Gene Ontology annotations
Aspect: biological process
Evidence codes: IBA biological aspect of ancestor; IDA direct assay; IEA electronic annotation; IMP mutant phenotype; IPI physical interaction; ISS sequence or structural similarity; TAS traceable author statement

A conserved series of molecular signals found in prokaryotes and eukaryotes; involves autophosphorylation of a histidine kinase and the transfer of the phosphate group to an aspartate that then acts as a phospho-donor to response regulator proteins.

Genes annotated directly (13):
- AHP3 (histidine-containing phosphotransmitter 3): acts upstream of or within, ISS PMID:11193423 | involved in, IEA; IBA
- ARR7 (response regulator 7): acts upstream of or within, TAS PMID:9482949 | involved in, IEA
- AHP2: acts upstream of or within, IDA PMID:11158442 | involved in, IEA; IBA
- ARR6 (response regulator 6): acts upstream of or within, TAS PMID:9482949 | involved in, IEA
- ARR3 (response regulator 3): acts upstream of or within, IDA PMID:9482949; TAS PMID:9482949 | involved in, IEA
- AHP5 (histidine-containing phosphotransfer factor 5): acts upstream of or within, TAS PMID:11828030 | involved in, IEA; IBA
- ARR9 (response regulator 9): acts upstream of or within, IPI with AHP3 PMID:10930466 | involved in, IEA
- RR3 (response regulator 3): acts upstream of or within, ISS PMID:9607306 | involved in, IEA
- AHP4 (HPT phosphotransmitter 4): acts upstream of or within, ISS PMID:11193423 | involved in, IEA; IBA
- RR23 (response regulator 23): acts upstream of or within, TAS PMID:12068096 | involved in, IEA
- AHP1 (histidine-containing phosphotransmitter 1): acts upstream of or within, IMP PMID:10050311 | involved in, IEA; IBA
- HP6 (histidine phosphotransfer protein 6): acts upstream of or within, IDA PMID:16400151 | involved in, IEA; IBA
- WOL (CHASE domain containing histidine kinase protein): involved in, IDA PMID:11230563; IEA; IBA

Genes annotated directly: involved in, IEA (32):
ARR11 TOC1 RR19 AT2G07440 PRR5 EIN4 RR14 PRR9 ARR15 RR21 RR10 APRR4 RR12 RR5 RR1 PRR3 APRR6 RR17 APRR8 RR18 ERS1 APRR2 ETR2 RR20 ETR1
AT3G04270 ERS2 ARR4 RR16 RR13 RR2 PRR7

Genes annotated directly: involved in, IBA (5):
PHYD, PHYE, PHYB, PHYA, PHYC

Genes annotated directly: involved in, IEA; IBA (9):
HK3, HK5, HK1, HK2, RR22, AT5G19710, RR24, AT4G04402, CKI1

Further genes annotated to more specific terms (66):
- SRT2 (sirtuin 2)
- AT4G18450 (Integrase-type DNA-binding superfamily protein)
- ERF1 (ethylene response factor 1)
- EER5 (proteasome family protein)
- AT5G51190 (Integrase-type DNA-binding superfamily protein)
- RAP2.6 (uncharacterized protein)
- RAN1 (copper-exporting ATPase / responsive-to-antagonist 1 / copper-transporting ATPase (RAN1))
- EIL1 (ETHYLENE-INSENSITIVE3-like 1)
- RBOH F (respiratory burst oxidase protein F)
- ESE3 (Integrase-type DNA-binding superfamily protein)
- BGLU42 (beta glucosidase 42)
- ERF5 (ethylene responsive element binding factor 5)
- ERF9 (erf domain protein 9)
- RABE1c (RAB GTPase homolog 8A)
- ERF2 (ethylene responsive element binding factor 2)
- ERF10 (ERF domain protein 10)
- Rap2.6L (uncharacterized protein)
- ERF7 (ethylene response factor 7)
- AT1G80580 (Integrase-type DNA-binding superfamily protein)
- XCT (XAP5 family protein)
- AT3G11100 (sequence-specific DNA binding transcription factor)
- RRTF1 (redox responsive transcription factor 1)
- ERF14 (Ethylene-responsive element binding factor 14)
- RAP2.2 (uncharacterized protein)
- ESE1 (Integrase-type DNA-binding superfamily protein)
- ERF104 (ethylene response factor 104)
- MKK9 (MAP kinase kinase 9)
- ERF-1 (ethylene responsive element binding factor 1)
- EIN3 (Ethylene insensitive 3 family protein)
- EIN2 (NRAMP metal ion transporter family protein)
- ORA59 (octadecanoid-responsive AP2/ERF 59)
- MKK3 (mitogen-activated protein kinase kinase 3)
- EIL3 (ETHYLENE-INSENSITIVE3-like 3)
- ERF15 (ethylene-responsive element binding factor 15)
- MYB72 (myb domain protein 72)
- AT5G05550 (sequence-specific DNA binding transcription factor)
- AT1G28160 (Integrase-type DNA-binding superfamily protein)
- ERF12 (ERF domain protein 12)
- ERF110 (ethylene response factor 110)
- ERF6 (ethylene responsive element binding factor 6)
- TDR1 (Integrase-type DNA-binding superfamily protein)
- RAP2.12 (uncharacterized protein)
- AT5G61590 (Integrase-type DNA-binding superfamily protein)
- AT5G07580 (ethylene-responsive transcription factor)
- EBP (ethylene-responsive element binding protein)
- AT5G07310 (Integrase-type DNA-binding superfamily protein)
- GLIP1 (GDSL lipase 1)
- RCD1 (WWE protein-protein interaction domain protein family)
- AT5G22270 (uncharacterized protein)
- THO1 (nuclear matrix protein-like protein)
- ERF13 (ethylene-responsive element binding factor 13)
- AT5G61890 (Integrase-type DNA-binding superfamily protein)
- ERF8 (ethylene response factor 8)
- AT5G43410 (Integrase-type DNA-binding superfamily protein)
- AT2G33710 (Integrase-type DNA-binding superfamily protein)
- SHN1 (Integrase-type DNA-binding superfamily protein)
- SRT1 (sirtuin 1)
- ERF71 (Integrase-type DNA-binding superfamily protein)
- ERF73 (Integrase-type DNA-binding superfamily protein)
- ERF11 (ERF domain protein 11)
- REF6 (relative of early flowering 6)
- RAP2.4 (uncharacterized protein)
- PLS (polari)
- ABR1 (Integrase-type DNA-binding superfamily protein)
- TRP1
- MBF1C (multiprotein bridging factor 1C)

Identifier: GO:0000160
Synonyms: histidyl-aspartyl phosphorelay
Parent terms: is a intracellular signal transduction
Child terms with annotated genes: ethylene-activated signaling pathway (72)
